Organism: Homo sapiens
Source: miEAA, miRTarBase mature

microRNAs (26):
- hsa-miR-4735-3p
- hsa-miR-193a-3p
- hsa-miR-17-5p
- hsa-miR-211-3p
- hsa-miR-4270
- hsa-miR-9-5p
- hsa-miR-3133
- hsa-miR-143-5p
- hsa-miR-5690
- hsa-miR-193b-3p
- hsa-miR-6844
- hsa-miR-18a-5p
- hsa-miR-4685-3p
- hsa-miR-1248
- hsa-miR-18b-5p
- hsa-miR-4287
- hsa-miR-4700-3p
- hsa-miR-4773
- hsa-miR-186-5p
- hsa-miR-4267
- hsa-miR-5687
- hsa-miR-16-1-3p
- hsa-miR-92b-5p
- hsa-miR-5088-3p
- hsa-miR-6754-5p
- hsa-miR-4441

microRNA set: RNF146
